Organism: Homo sapiens
Source: miEAA, NPInter mature

microRNAs (1):
- hsa-miR-193b-3p

microRNA set: BUB1B
